# DMRTC2 (DMRT like family C2)

Organism: Homo sapiens
Source: ChEA3 tissue library, upper GI
Content: genes co-expressed with the factor in samples of this tissue

Co-expressed genes (300):
AP000797.2, CYP7A1, UBBP5, MTND5P29, MTCYBP19, TBC1D3P2, RP11-473O4.1, ELOA3BP, HSFX2, RIT2, RPL21P126, RPS12P28, TRIM22, COL25A1, RPL12P26, RP4-740C4.5, RP11-240E2.2, CTD-2224J9.4, CFL1P5, RP11-844G16.1, AC073657.1, SMCO3, SIRPA, JHY, RPSAP46,
BMPER, RPL6P29, EEF1A1P24, AC004938.5, PCP2, RP1-40G4P.1, TACR3, CTD-2063L20.1, AC006960.5, MARCHF9, LFNG, EEF1B2P2, CLEC1A, OR6M1, FTLP10, PFKFB4, FBXO38, ZNF711, CREM, SLC4A1APP2, RP11-467J12.3, PAIP1P1, HCRTR2, NPM1P39, FOXD4L5,
AIMP1P1, CTD-2509G16.1, RP11-56H7.2, RPL7AP65, RP11-470B22.1, PPIAP6, L34079.2, TBC1D3F, LARP7P3, PRSS2, RP11-326C3.16, CTD-3233P19.7, VN1R80P, TSNAX-DISC1, HNRNPH1P1, RP1-228P16.7, RAC1P4, AC010150.1, GGN, SRPK2P1, RP11-158M2.6, LRRC24, OR10AA1P, RP11-419L20.2, RP11-777B9.1,
ZSWIM5P2, GAPDHP44, AC008171.1, KRT8P40, MTCYBP3, CTD-2027I19.2, C18orf54, ATP5MC1P7, KRT18P25, FAR1P1, GCGR, RP11-578F21.1, C19orf38, GARIN6, AC074117.13, TMCC3, AP002381.2, LZTFL1, TMEM229A, PNMA6A, RP11-1029M24.1, NSRP1P1, OTULINL, TRPM1, ADCY8,
RP11-491H9.3, NPM1P13, RP11-804H8.5, PHB1P10, RAB7B, RP11-101E5.7, HNF4GP1, RP11-131K17.1, PLEKHO2, RP11-75A9.3, LTC4S, RAB8B, AL135791.1, NPAP1P2, AC090804.1, LIX1, DLX3, ADCY2, ZNF200, LRMDA, RPL7P32, KRT18P29, CD300LB, RP11-1281K21.10, RP11-386M24.1,
YJEFN3, PXDNL, GPR179, AP000281.1, GPR21, HOXD4, SP4, PLPPR2, MAP3K19, RP11-368M16.6, SULT1C4, HPGDS, RP11-723O4.6, BTK, MYCT1, CATSPERE, DAGLA, RPL36P18, KLHL14, AC003989.3, HACD4, RPSAP8, C10orf143, FAM90A2P, RBM24,
RGPD2, ETFRF1, XXBAC-B33L19.15, IL31RA, RP11-219A15.1, KRT18P4, RPL23AP71, HSPE1P9, FOLR2, AC091654.7, RXRB, RPL7AP12, HMGB1P12, TNF, MTND4P34, AC002310.13, FAM180B, KNCN, RP1-190J20.2, RP11-483K5.2, TMEM108, UHRF2, ZSWIM7, TLL2, SCN2A,
AC009336.19, NDRG4, RPS6P22, KRTAP9-8, ATP5MGP2, RP11-278J20.2, MED7, RP11-548K12.2, MBTPS2, CTD-2384B9.1, ZNF777, ALDH9A1, RPL23AP44, COX6CP17, MRPL49P1, ADGRG5, GPR27, SYBU, RP11-101O6.2, ASS1P7, CCDC30, RPS2P48, ANKRD61, RP11-355O1.7, RNASE1,
FPR1, FYB1, RNASE6, CD86, ACVR1C, RPL21P104, RPL37AP8, CTC-563A5.4, EVI2A, RPL30P11, STX7, HHEX, RFPL3S, CRABP1, SCN1B, SLC23A1, HEYL, ZNF175, LYVE1, SCB-64M4.1, UBOX5, RPL21P103, RPSAP1, HCST, DOK2,
AQR, AC107983.4, IQSEC3, NPY, RPS4XP8, OR12D3, GLRB, CLEC3B, PIWIL3, ABHD12, VIP, BBOX1, MRPS36P1, RP11-347C18.1, HNRNPA1P37, TFEC, IGFLR1, SLC16A14, RP11-552E4.3, VMO1, RP11-259F16.3, RP11-383G6.4, AC002429.5, HSPA8P14, SMARCD3,
CFAP418, SLC2A9, KRT18P32, RAD21L1, CCR5, AC008074.1, ELOCP22, CSF1R, MST1, USP3, RP1-130G2.1, NBPF13P, NMUR2, RP11-776K3.1, GCNT1P3, AIM2, RP11-778J16.2, AC006461.2, RP11-734E19.1, RP11-157G21.2, SYNGR3, RPE, DPF3, MIPEPP1, ZFYVE9P1,
ZNF852, GAB4, KANSL3, RP11-152F13.10, POP4, RSBN1, SDR42E2, PDE10A, HIGD2B, CTD-2616J11.11, CH17-39B16.1, CIMIP5, WAS, SYT4, COLGALT2, RP11-140L24.3, ZNF155, SERTAD1, KLHL1, TYROBP, DNAAF9, RHBG, CENPL, RPS10P5, RP11-395C3.1
